Set: Cargo concentration in the ER
Species: Homo sapiens
Database: Harmonizome dataset Reactome Pathways 2024
Link: https://reactome.org/PathwayBrowser/#/R-HSA-5694530
Set type: pathway
Association: protein-pathway associations from curated pathways
Measurement: association by literature curation

Genes (33):
TGFA, SERPINA1, PREB, MCFD2, TMED2, FOLR1, CTSZ, F8, LMAN1L, AREG, SEC22B, STX5, CTSC, CNIH2, TMED10, SAR1B, LMAN1, COL7A1, SEC24B, CNIH1, MIA3, MIA2, CD59, SEC23A, LMAN2L,
GRIA1, SEC24D, GOSR2, SEC24C, CNIH3, LMAN2, F5, SEC24A
